Relations of Homo sapiens VHLL in curated interaction databases, through Pathway Commons

VHLL interacts with DAZAP2 (IntAct/BioGRID) [PMID 25416956, 32296183]; HIF1A (BioGRID/HPRD) [PMID 14757845]; RBPMS (IntAct/BioGRID) [PMID 25416956, 32296183]; VAC14 (IntAct/BioGRID) [PMID 32296183]; VENTX (IntAct/BioGRID) [PMID 32296183].